# TMEM57

Organism: Homo sapiens
Source: miEAA, miRTarBase mature

microRNAs (4):
hsa-miR-3679-3p, hsa-miR-4446-5p, hsa-miR-627-3p, hsa-miR-6832-3p
